GO0006228 utp biosynthetic process
Mus musculus, miEAA, miRWalk GO mature

microRNAs (2):
- mmu-miR-324-3p
- mmu-miR-124-3p
